cryptosporidiosis
Homo sapiens, Harmonizome dataset GAD Gene-Disease Associations

A coccidiosis that involves a parasitic protozoan infection of the intestine of humans and a wide range of animals caused by Cryptosporidium species, through contaminated water and food, The symptoms include watery diarrhea, dehydration, weight loss, abdominal pain, fever, nausea and vomiting. Cryptosporidium infections have also been found in other digestive tract organs, the lungs, and conjunctiva. Immunocompromised persons are at greater risk of developing the infection. (Human Disease Ontology, DOID_1733)

Set type: disease
Association: gene-disease associations curated from genetic association studies
Measurement: genetic association by data aggregation from genome-wide association and other genetic association studies

Genes (1):
MBL2
